Organism: Homo sapiens
Source: Harmonizome dataset CCLE Cell Line Proteomics
Set type: cell line
Association: gene-cell line associations by differential expression of genes across cell lines
Measurement: protein expression by mass spectrometry

Genes (358):
RAB22A, MED16, CYTH1, TBCA, SULF2, HMGN4, LRP5, VAPA, DIAPH3, CKAP2L, MTFR1, CHD6, MAX, CTU1, GRAMD2B, METTL13, ACTR10, FABP3, ACAP2, POM121C, XPNPEP3, PRORP, TCEA3, DPM3, CUL2,
GALE, LENG9, MAP7D3, LRCH3, INTS10, WWC3, MRPL35, LPIN2, TNIP1, TRIP13, NSD3, CSDE1, RBM3, KCNK1, CHAF1A, CHTF18, AGO2, BAG4, ZNF787, RGS3, DOCK1, MECOM, STIP1, CDKN1A, TLCD3A,
KIF5B, TIFA, HNRNPA1, NISCH, CNNM3, FNTB, ELOVL1, KIF3C, SHARPIN, PIH1D1, TSC22D4, MRPL14, HEXIM2, DHRS4L1, OTUD7B, YARS2, HJURP, UBE2NL, BAG1, LTBP4, RTCA, POLR2H, DNAJC9, REPS2, MFSD12,
ATP6V1D, SOX4, VWA8, VTN, SEMA3A, PLEC, DDR2, HDLBP, GLMN, WRAP53, HNRNPAB, TRABD, JAG2, SOX10, CASC3, ARHGEF17, SMIM13, P3H1, NSUN4, ALB, TRIM36, SNCA, HDGF, CACNA1A, ALDH5A1,
KRT6A, SUV39H1, ATPAF2, RAI14, MB, PRKACA, ARHGAP30, CEP350, NUP107, BMP1, NCALD, OLA1, FAM133B, ARFIP2, HERPUD1, NUCLEOLIN, SPG11, WDR81, UBE2I, DPP7, TIPIN, FANCD2, LANCL1, LRRC59, SSBP4,
ATAD3C, GSTO1, VPS13A, ETFB, HELZ, TSPAN14, DHRS7B, JUND, HSPA5, TMEM201, ANGEL1, RPA2, PRPF31, RPLP0, AACS, MYBBP1A, HSPD1, VMA12, PPIL3, RAPH1, ACSL3, TXLNG, VPS72, STAMBPL1, SPTAN1,
SLC3A2, KIFC3, CDC7, LCMT1, TDP1, MAOB, E2F3, MARK2, LRTM3, NSUN2, SLC37A2, PPIA, NDUFS2, S100A13, SPNS1, B4GALT1, WDR48, PJA2, RPS11, MTR, DDX18, PYROXD1, MRPL49, KIF5A, RAB12,
GPATCH1, ATP5ME, GTPBP3, CKAP4, GALNT14, LRP1, MYO5A, SAMD4B, MRPL4, DST, USP39, PPIL2, CRABP1, LIMA1, CAMLG, VPS11, EEF1A1P5, URI1, TMEM9B, TRIP10, SPAG7, TMEM106B, MRPL10, MARS2, PIF1,
VPS33A, TUSC1, ANAPC10, IPO11, EIF2S1, OBI1, CFDP1, ZNF609, B4GALNT1, E2F6, XRCC6, EP300, PCBP1, CHORDC1, WDR47, ITGA6, PWWP2A, SMARCAD1, P4HA2, HSP90AA1, NRDC, CBX2, EZR, DNAJC17, PNKP,
MARCHF5, TSPO, PHC2, BCR, NOC2L, GNPTG, MCRIP1, COX6C, PRKCG, AK1, ARAP1, AAK1, TAF8, MBOAT2, GRAMD1C, CBLL1, GEMIN4, FBXO22, CHSY1, C15orf40, SLC25A40, UBA3, EI24, SPINT1, JCAD,
PABPC1L, IMPA1, FAM221A, ATP5F1B, CSRP1, GPS1, CAPN1, FNTA, EXOC4, MIPEP, PANK4, RAB11B, HABP2, ZNF638, STXBP1, FLI1, AKAP9, PROSER2, SOD1, NFIL3, TRIM14, PEG10, CIAO3, MRPL51, GALC,
ZFC3H1, RCE1, NUB1, MRPL23, DCHS2, TRIP11, CCDC8, ATP5IF1, IDS, NCS1, PUS1, HADHB, FARS2, XPO4, TMEM258, UFSP2, PAPSS2, GMPPA, WWOX, PRSS8, GNG10, TRPS1, GOLGB1, MVP, SH3KBP1,
RNF11, SFT2D3, UPF1, MKRN1, MBD2, DDX54, EMP3, COP1, CENPE, TRAM1, CCDC25, NME3, CAPN5, DDB1, GOLIM4, BHMT, RBM8A, AAGAB, COX19, PGAM1, RIDA, PRKRIP1, PHF1, SELENOH, ARFGAP2,
MGMT, ANKHD1, ARSD, RPS26, YIF1B, COPS4, NUDT19, GALNT6, GATAD2B, HLTF, EIF2B1, ACBD6, CYP2S1, CD2AP, SLC43A2, EIF2D, GDI1, MAP1LC3B2, SCD, FBXO7, RAVER1, MRPL13, ANXA9, SLC25A3, ABCF2,
CENPS, CASP10, ALG13, F2R, RHOB, RNASEH2C, GSN, RPAP1

Gene set: SNU423_LIVER
Hepatocellular Carcinoma cell line (Cancer Cell Line Encyclopedia)
Link: https://depmap.org/portal/cell_line/SNU423_LIVER
